Compounds and their targets, Probes & Drugs
Organism: Homo sapiens
Each line gives the genes, then the name.

CYP1B1 (biochemical pActivity 7.92); CYP1A1 (biochemical pActivity 6.55); CYP1A2 (biochemical pActivity 5.41) -> CYP1B1 ligand 3
CYP1B1 (cellular pActivity 5.95) -> FLUASTERONE
CYP21A2 (biochemical pActivity 8.4); CYP17A1 (biochemical pActivity 7.42) -> TAK-700
CYP21A2 (inhibitor; biochemical pActivity 5.86); CYP17A1 (inhibitor; biochemical pActivity 7.78) -> abiraterone-C6 oxime
CYP24A1 (inhibitor; biochemical pActivity 4.79; cellular pActivity 4.79); CYP27A1 (inhibitor; biochemical pActivity 7.23; cellular pActivity 7.23) -> compound 4d [PMID: 20655626]
CYP24A1 (inhibitor; biochemical pActivity 7.6); VDR (agonist; drug target) -> LUNACALCIPOL
CYP26A1 (biochemical pActivity 5.12); CYP3A4 (biochemical pActivity 6.85) -> TAZAROTENIC ACID
CYP26A1 (biochemical pActivity 7.52; cellular pActivity 5.48); CYP3A4 (biochemical pActivity 5.52) -> PD083599
CYP26A1 (biochemical pActivity 8.4; cellular pActivity 8.3) -> (R)-Talarozole
CYP26A1 (cellular pActivity 6.7) -> PD181529
CYP26A1 (inhibitor; biochemical pActivity 8.4) -> R116010
CYP26A1 (inhibitor; biochemical pActivity 9.46) -> compound 5 [PMID: 21838328]
CYP26B1 (cellular pActivity 5.99); RARG (antagonist); CYP26A1 (cellular pActivity 7.22) -> MM 11253
CYP27B1 (inhibitor; biochemical pActivity 6.26; cellular pActivity 6.26); CYP27A1 (inhibitor; biochemical pActivity 6.0); CYP24A1 (inhibitor; biochemical pActivity 8.2; cellular pActivity 7.84) -> CTA091
CYP2A5 (biochemical pActivity 4.0); CYP1A2 (biochemical pActivity 4.89) -> PD218713
CYP2A5 (biochemical pActivity 4.11); CYP1A2 (biochemical pActivity 4.77) -> BETANAPHTHOL
CYP2A5 (biochemical pActivity 4.4); CYP1A2 (biochemical pActivity 5.48) -> PD158272
CYP2A5 (biochemical pActivity 4.62); CYP2A6 (biochemical pActivity 4.47) -> PD124014
CYP2A5 (biochemical pActivity 4.92); CYP2A6 (biochemical pActivity 5.27) -> PD213814
CYP2A5 (biochemical pActivity 5.33); CYP2A6 (biochemical pActivity 5.31) -> p-Tolualdehyde
CYP2A5 (biochemical pActivity 5.6); CYP2A6 (biochemical pActivity 6.26) -> PD218427
CYP2A6 (biochemical pActivity 4.19; cellular pActivity 4.19) -> PD247146
CYP2A6 (biochemical pActivity 4.21); CYP2A5 (biochemical pActivity 5.34); CYP1A2 (biochemical pActivity 4.89) -> NAPHTHALENE
CYP2A6 (biochemical pActivity 4.23); CYP2A5 (biochemical pActivity 5.66) -> PD216859
CYP2A6 (biochemical pActivity 4.55; cellular pActivity 4.33); CYP2C19 (biochemical pActivity 4.1) -> PD005628
CYP2A6 (biochemical pActivity 4.64) -> (R,S)-Anatabine
CYP2A6 (biochemical pActivity 4.68); CYP2A5 (biochemical pActivity 5.01) -> Beta-Tetralone
CYP2A6 (biochemical pActivity 4.77) -> Benzofuran-2-carboxaldehyde
CYP2A6 (biochemical pActivity 4.77); CYP2A5 (biochemical pActivity 6.0); LMNA (biochemical pActivity 4.45) -> p-Dichlorobenzene
CYP2A6 (biochemical pActivity 4.81; cellular pActivity 5.2) -> PD242997
CYP2A6 (biochemical pActivity 4.86) -> PD246133
CYP2A6 (biochemical pActivity 4.92); CYP2A5 (biochemical pActivity 5.32); CYP1A2 (biochemical pActivity 4.72) -> PD246667
CYP2A6 (biochemical pActivity 5.08); CYP2A5 (biochemical pActivity 5.0); CYP1A2 (biochemical pActivity 5.1) -> PD246597
CYP2A6 (biochemical pActivity 5.16); NR4A2 (biochemical pActivity 5.3); AHR (cellular pActivity 4.7) -> PD088081
CYP2A6 (biochemical pActivity 5.2); CYP2B6 (biochemical pActivity 4.85); CYP2E1 (biochemical pActivity 5.01) -> PD119595
CYP2A6 (biochemical pActivity 5.6); CYP2A5 (biochemical pActivity 5.26); CYP1A2 (biochemical pActivity 5.64) -> PD218625
CYP2A6 (biochemical pActivity 5.62) -> Indole-2-carbaldehyde
CYP2A6 (biochemical pActivity 5.62); CYP2A5 (biochemical pActivity 5.16) -> PD218803
CYP2A6 (biochemical pActivity 5.71); CYP3A4 (biochemical pActivity 4.89) -> PD182675
CYP2A6 (biochemical pActivity 5.77); CYP1A2 (biochemical pActivity 4.19); CYP2A5 (biochemical pActivity 5.85) -> PD246316
